# 15257931-SuppTableD

Organism: Homo sapiens
Source: Harmonizome dataset GeneSigDB Published Gene Signatures
Set type: PubMedID
Association: gene-PubMedID associations by PubMedID of publication reporting gene signature
Measurement: association by data aggregation

Genes (110):
- ACAT1 (acetyl-CoA acetyltransferase 1)
- ACOT7 (acyl-CoA thioesterase 7)
- ADGRE2 (adhesion G protein-coupled receptor E2)
- AK1 (adenylate kinase 1)
- ALG12 (ALG12 alpha-1,6-mannosyltransferase)
- ALOX5 (arachidonate 5-lipoxygenase)
- ANO1 (anoctamin 1)
- ANXA2 (annexin A2)
- ANXA2P2 (annexin A2 pseudogene 2)
- AP1S2 (adaptor related protein complex 1 subunit sigma 2)
- APP (amyloid beta precursor protein)
- ARHGAP29 (Rho GTPase activating protein 29)
- ARHGAP32 (Rho GTPase activating protein 32)
- ARHGEF4 (Rho guanine nucleotide exchange factor 4)
- BCL3 (BCL3 transcription coactivator)
- BIRC7 (baculoviral IAP repeat containing 7)
- CBFA2T3 (CBFA2/RUNX1 partner transcriptional co-repressor 3)
- CDKN2AIP (CDKN2A interacting protein)
- CLIC5 (CLIC family member 5)
- CPVL (carboxypeptidase vitellogenic like)
- CRADD (CARD and death domain containing adaptor protein)
- CREBL2 (cAMP responsive element binding protein like 2)
- CRMP1 (collapsin response mediator protein 1)
- CSF2RB (colony stimulating factor 2 receptor subunit beta)
- CTNND1 (catenin delta 1)
- CUX1 (cut like homeobox 1)
- CYB5R2 (cytochrome b5 reductase 2)
- DAPK2 (death associated protein kinase 2)
- DCHS1 (dachsous cadherin-related 1)
- DNAH9 (dynein axonemal heavy chain 9)
- DSC2 (desmocollin 2)
- DSC3 (desmocollin 3)
- DYRK4 (dual specificity tyrosine phosphorylation regulated kinase 4)
- ENPP4 (ectonucleotide pyrophosphatase/phosphodiesterase 4)
- EPAS1 (endothelial PAS domain protein 1)
- EPOR (erythropoietin receptor)
- FARP1 (FERM, ARH/RhoGEF and pleckstrin domain protein 1)
- FBN2 (fibrillin 2)
- FCGRT (Fc gamma receptor and transporter)
- GAK (cyclin G associated kinase)
- GBA3 (glucosylceramidase beta 3 (gene/pseudogene))
- GCLM (glutamate-cysteine ligase modifier subunit)
- GLG1 (golgi glycoprotein 1)
- GM2A (ganglioside GM2 activator)
- GREB1 (growth regulating estrogen receptor binding 1)
- GTF3A (general transcription factor IIIA)
- H1-0 (H1.0 linker histone)
- HMG20A (high mobility group 20A)
- IDI1 (isopentenyl-diphosphate delta isomerase 1)
- IFRD2 (interferon related developmental regulator 2)
- IFT140 (intraflagellar transport 140)
- IQGAP2 (IQ motif containing GTPase activating protein 2)
- ITPR1 (inositol 1,4,5-trisphosphate receptor type 1)
- JAG1 (jagged canonical Notch ligand 1)
- KCNN1 (potassium calcium-activated channel subfamily N member 1)
- KDM4B (lysine demethylase 4B)
- KIAA0930 (KIAA0930)
- KIF5B (kinesin family member 5B)
- LTA4H (leukotriene A4 hydrolase)
- MDK (midkine)
- ME2 (malic enzyme 2)
- MPZL1 (myelin protein zero like 1)
- MRPS33 (mitochondrial ribosomal protein S33)
- MYO10 (myosin X)
- NIT2 (nitrilase family member 2)
- NMT2 (N-myristoyltransferase 2)
- NRN1 (neuritin 1)
- NUP210 (nucleoporin 210)
- OSBPL1A (oxysterol binding protein like 1A)
- PCLO (piccolo presynaptic cytomatrix protein)
- PHF2 (PHD finger protein 2)
- PHYH (phytanoyl-CoA 2-hydroxylase)
- PIAS3 (protein inhibitor of activated STAT 3)
- PIK3C3 (phosphatidylinositol 3-kinase catalytic subunit type 3)
- PPA1 (inorganic pyrophosphatase 1)
- PRKCB (protein kinase C beta)
- PTP4A3 (protein tyrosine phosphatase 4A3)
- PTPN6 (protein tyrosine phosphatase non-receptor type 6)
- PTPRK (protein tyrosine phosphatase receptor type K)
- PXDC1 (PX domain containing 1)
- RGL1 (ral guanine nucleotide dissociation stimulator like 1)
- RIMS3 (regulating synaptic membrane exocytosis 3)
- RIOX2 (ribosomal oxygenase 2)
- RIPOR1 (RHO family interacting cell polarization regulator 1)
- RNF24 (ring finger protein 24)
- RUBCNL (rubicon like autophagy enhancer)
- RYBP (RING1 and YY1 binding protein)
- S100A6 (S100 calcium binding protein A6)
- SDC2 (syndecan 2)
- SLC25A46 (solute carrier family 25 member 46)
- SMAD1 (SMAD family member 1)
- SMARCA4 (SWI/SNF related BAF chromatin remodeling complex subunit ATPase 4)
- SORD (sorbitol dehydrogenase)
- SOX11 (SRY-box transcription factor 11)
- SRSF10 (serine and arginine rich splicing factor 10)
- STAG3 (STAG3 cohesin complex component)
- TBC1D9 (TBC1 domain family member 9)
- TCFL5 (transcription factor like 5)
- TEX261 (testis expressed 261)
- TLE3 (TLE family member 3, transcriptional corepressor)
- TMEM185B (transmembrane protein 185B)
- TNS1 (tensin 1)
- TSPYL5 (TSPY like 5)
- UBE2E3 (ubiquitin conjugating enzyme E2 E3)
- VDAC1 (voltage dependent anion channel 1)
- VGLL4 (vestigial like family member 4)
- WDFY3 (WD repeat and FYVE domain containing 3)
- YLPM1 (YLP motif containing 1)
- ZFHX3 (zinc finger homeobox 3)
- ZNF3 (zinc finger protein 3)

Study: PMID:15257931
Link: http://genesigdb.org/genesigdb/signaturedetail.jsp?signatureId=15257931-SuppTableD
